Set: Pulmonary Hypertension, Primary, Dexfenfluramine-Associated
Species: Homo sapiens
Database: Harmonizome dataset DisGeNET Gene-Disease Associations
Link: https://www.disgenet.org/browser/0/1/0/C1969342
Set type: disease
Association: gene-disease associations curated from genetic association studies
Measurement: genetic association by data aggregation from genome-wide association and other genetic association studies

Genes (7):
HDAC5, CAV1, BMPR2, SMAD9, HDAC1, KCNK3, HDAC4
